Organism: Homo sapiens
Source: miEAA, GO Annotations indirect mature

microRNAs (79):
hsa-miR-106a-5p, hsa-miR-106b-5p, hsa-miR-1184, hsa-miR-1205, hsa-miR-1237-3p, hsa-miR-1264, hsa-miR-1343-5p, hsa-miR-135a-5p, hsa-miR-141-5p, hsa-miR-142-5p, hsa-miR-150-5p, hsa-miR-16-5p, hsa-miR-17-3p, hsa-miR-17-5p, hsa-miR-186-3p, hsa-miR-20a-5p, hsa-miR-20b-5p, hsa-miR-24-3p, hsa-miR-2467-3p, hsa-miR-302a-3p, hsa-miR-302b-3p, hsa-miR-302c-3p, hsa-miR-302d-3p, hsa-miR-302e, hsa-miR-3130-3p,
hsa-miR-3150a-3p, hsa-miR-3158-5p, hsa-miR-3175, hsa-miR-335-5p, hsa-miR-3678-3p, hsa-miR-372-3p, hsa-miR-373-3p, hsa-miR-3934-5p, hsa-miR-4287, hsa-miR-431-5p, hsa-miR-4418, hsa-miR-4639-5p, hsa-miR-4685-3p, hsa-miR-4691-5p, hsa-miR-4731-5p, hsa-miR-491-5p, hsa-miR-5088-3p, hsa-miR-5089-5p, hsa-miR-509-3-5p, hsa-miR-509-5p, hsa-miR-512-3p, hsa-miR-519d-3p, hsa-miR-520a-3p, hsa-miR-520b-3p, hsa-miR-520c-3p,
hsa-miR-520d-3p, hsa-miR-520e-3p, hsa-miR-520g-3p, hsa-miR-520h, hsa-miR-526b-3p, hsa-miR-544a, hsa-miR-552-3p, hsa-miR-5589-5p, hsa-miR-5590-3p, hsa-miR-5702, hsa-miR-619-5p, hsa-miR-6504-3p, hsa-miR-6506-5p, hsa-miR-6507-3p, hsa-miR-6507-5p, hsa-miR-6749-3p, hsa-miR-6756-5p, hsa-miR-6763-5p, hsa-miR-6766-5p, hsa-miR-6792-3p, hsa-miR-6825-5p, hsa-miR-6878-5p, hsa-miR-6890-3p, hsa-miR-7151-3p, hsa-miR-7156-3p,
hsa-miR-92a-2-5p, hsa-miR-93-5p, hsa-miR-937-5p, hsa-miR-939-5p

microRNA set: serotonin:sodium:chloride symporter activity (GO:0005335)
